Disease: diencephalic-mesencephalic junction dysplasia syndrome 2
Species: Homo sapiens
Database: GenCC gene-disease validity submissions
Identifier: MONDO:0020762

Genes (1):
- GSX2 (GS homeobox 2): moderate (autosomal recessive, ClinGen) PMID:9398437 PMID:31412107; limited (unknown, Labcorp Genetics (formerly Invitae)) PMID:31412107; moderate (autosomal recessive, PanelApp Australia) PMID:31412107
